PKMYT1 (protein kinase, membrane associated tyrosine/threonine 1)
Homo sapiens, KEA3, ARCHS4.coexp library

Content: genes co-expressed with the kinase across public RNA-seq samples

Co-expressed genes (300):
ADRM1, AHCY, AK2, AKT1S1, ALYREF, ANLN, ARHGAP11A, ATAD2, ATAD3A, ATXN2L, AURKB, BAG6, BCL2L12, BOP1, BUB1B, C1QBP, CAD, CAPN15, CARM1, CBX2, CCNA2, CCNF, CCT3, CCT4, CCT5,
CCT7, CDC20, CDC25A, CDC45, CDC6, CDCA4, CDCA5, CDCA7, CDCA8, CDT1, CENPO, CENPU, CEP131, CEP55, CHAF1A, CHERP, CHTF18, CIZ1, CLUH, CPSF1, CTPS1, CYC1, DAZAP1, DCAF15, DDX11,
DDX54, DHFR, DHX37, DNAJC9, DSCC1, DTL, DUS1L, DUT, DVL2, DYNC2I2, E2F1, EEF2, EIF3B, EIF3C, EIF4G1, EIF5A, ENTR1, ERF, ESPL1, EXO1, FANCG, FANCI, FBL, FBXL19, FEN1,
FKBP4, FOXM1, FUS, GANAB, GAPDH, GCN1, GINS2, GPS1, GTF3C5, H2AX, HASPIN, HCFC1, HDGF, HIRA, HJURP, HMGA1, HNRNPAB, HNRNPD, HNRNPL, HNRNPM, HNRNPUL1, HSF1, ICMT, ILF3, IMPDH2,
INCENP, INTS1, IPO4, IQGAP3, IRAK1, JPT2, KHSRP, KIF22, KIF2C, KIF4A, KIFC1, KLF16, KPNB1, LARP1, LIG1, LMNB1, LMNB2, LONP1, LRFN4, LRRC45, LRRC59, LSM4, MAZ, MCM10, MCM3,
MCM4, MCM5, MCM6, MCM7, MDC1, MEN1, MRPL12, MRPL37, MRPS2, MRPS34, MTA1, MTA2, MTHFD1, MYBBP1A, MYBL2, NACC1, NCAPD2, NCAPD3, NCAPG2, NCAPH, NCLN, NDOR1, NELFB, NME4, NOC2L,
NPM3, NSD2, NT5DC2, NUP188, NUP205, NUP210, NUP62, ORC1, PA2G4, PAICS, PAQR4, PARP1, PCNA, PCNX3, PDAP1, PELP1, PES1, PFAS, PGP, PHB1, PHB2, PHF19, PIEZO1, PKM, PKN3,
PLK1, POC1A, POLA2, POLD1, POLD2, POLE, POLRMT, PPIA, PPM1G, PPP1R14B, PPP5C, PRC1, PRKCSH, PRMT1, PRRC2A, PSMD3, PTPA, PYCR1, RABL6, RAC3, RACGAP1, RAD51, RAD54L, RANBP1, RANGAP1,
RAVER1, RBM14, RCC1, RCC2, RECQL4, RFC3, RMI2, RNASEH2A, RNF40, RNPS1, RPL7A, RPL8, RPS10, RPS2, RPSA, RPUSD1, RRM2, RUVBL2, SACK1H, SAE1, SAPCD2, SCAF1, SCRIB, SERBP1, SETD1A,
SF3A2, SF3B2, SF3B3, SF3B4, SHCBP1, SHMT2, SLC1A5, SLC25A1, SLC25A10, SLC2A4RG, SLC4A2, SLC52A2, SLC7A1, SMARCA4, SMARCB1, SMARCD2, SMC1A, SMC4, SMG5, SMPD4, SNRPA, SNRPB, SPAG5, SRM, SRRT,
SRSF1, SSRP1, STIP1, STRN4, TACC3, TCF19, TCF3, TCOF1, TEAD4, TELO2, TFDP1, THOP1, TICRR, TIMELESS, TK1, TMEM201, TOMM40, TONSL, TPX2, TRAF7, TRAP1, TRIM28, TRIP13, TRIP6, TROAP,
TSSK5P, TTLL12, TUBA1B, TUBB, TUBB4B, TUBG1, TUFM, TYMS, U2AF2, UBE2I, UBE2M, UBE2S, UBTF, UNG, USP5, VARS1, WDR5, XRCC3, YBX1, YDJC, ZBTB12, ZMYND19, ZNF598, ZNF768, ZWINT
